Organism: Homo sapiens
Source: miEAA, miRPathDB WikiPathways mature

microRNAs (127):
- hsa-let-7c-5p
- hsa-miR-101-3p
- hsa-miR-105-5p
- hsa-miR-1178-5p
- hsa-miR-1183
- hsa-miR-124-3p
- hsa-miR-125a-5p
- hsa-miR-125b-1-3p
- hsa-miR-125b-5p
- hsa-miR-126-3p
- hsa-miR-1268a
- hsa-miR-1268b
- hsa-miR-127-3p
- hsa-miR-128-3p
- hsa-miR-132-3p
- hsa-miR-133b
- hsa-miR-138-5p
- hsa-miR-139-5p
- hsa-miR-141-3p
- hsa-miR-142-5p
- hsa-miR-143-3p
- hsa-miR-144-3p
- hsa-miR-145-5p
- hsa-miR-148a-3p
- hsa-miR-152-3p
- hsa-miR-153-3p
- hsa-miR-1538
- hsa-miR-155-5p
- hsa-miR-15a-5p
- hsa-miR-15b-5p
- hsa-miR-17-5p
- hsa-miR-181a-5p
- hsa-miR-181b-5p
- hsa-miR-182-5p
- hsa-miR-184
- hsa-miR-188-5p
- hsa-miR-1911-5p
- hsa-miR-193a-3p
- hsa-miR-195-5p
- hsa-miR-196b-3p
- hsa-miR-196b-5p
- hsa-miR-199a-5p
- hsa-miR-19a-3p
- hsa-miR-19b-1-5p
- hsa-miR-19b-3p
- hsa-miR-200a-3p
- hsa-miR-200b-3p
- hsa-miR-200c-3p
- hsa-miR-203a-3p
- hsa-miR-2054
- hsa-miR-206
- hsa-miR-21-5p
- hsa-miR-214-3p
- hsa-miR-22-3p
- hsa-miR-221-3p
- hsa-miR-223-3p
- hsa-miR-224-5p
- hsa-miR-26a-1-3p
- hsa-miR-26a-5p
- hsa-miR-27a-3p
- hsa-miR-2861
- hsa-miR-29a-3p
- hsa-miR-29b-3p
- hsa-miR-3064-3p
- hsa-miR-3134
- hsa-miR-3157-5p
- hsa-miR-3177-5p
- hsa-miR-3191-5p
- hsa-miR-33a-5p
- hsa-miR-34a-5p
- hsa-miR-365a-3p
- hsa-miR-3690
- hsa-miR-374b-5p
- hsa-miR-376c-3p
- hsa-miR-378a-3p
- hsa-miR-424-5p
- hsa-miR-4260
- hsa-miR-4261
- hsa-miR-429
- hsa-miR-4319
- hsa-miR-433-5p
- hsa-miR-448
- hsa-miR-4480
- hsa-miR-450a-2-3p
- hsa-miR-451a
- hsa-miR-4527
- hsa-miR-455-5p
- hsa-miR-4643
- hsa-miR-4745-3p
- hsa-miR-4783-5p
- hsa-miR-4787-5p
- hsa-miR-486-5p
- hsa-miR-487a-3p
- hsa-miR-492
- hsa-miR-494-3p
- hsa-miR-497-5p
- hsa-miR-5000-5p
- hsa-miR-503-5p
- hsa-miR-518c-3p
- hsa-miR-525-5p
- hsa-miR-542-3p
- hsa-miR-5572
- hsa-miR-5590-3p
- hsa-miR-5687
- hsa-miR-585-3p
- hsa-miR-6085
- hsa-miR-625-3p
- hsa-miR-6503-5p
- hsa-miR-6740-5p
- hsa-miR-6753-3p
- hsa-miR-6764-3p
- hsa-miR-6813-5p
- hsa-miR-6824-3p
- hsa-miR-6834-5p
- hsa-miR-6838-5p
- hsa-miR-6857-5p
- hsa-miR-6859-3p
- hsa-miR-7-5p
- hsa-miR-708-5p
- hsa-miR-7107-3p
- hsa-miR-744-5p
- hsa-miR-8060
- hsa-miR-889-5p
- hsa-miR-892b
- hsa-miR-9-3p
- hsa-miR-93-5p
- hsa-miR-96-5p

microRNA set: Insulin Signaling
